# NR2F1 (nuclear receptor subfamily 2 group F member 1)

Organism: Homo sapiens
Source: ChEA3 tissue library, colon
Content: genes co-expressed with the factor in samples of this tissue

Co-expressed genes (300):
NR2F2, ADAMTS7, TMEM132A, FJX1, DBN1, TMEFF1, SELENON, SOX12, NLGN2, GALNT18, HOMER3, MAPK11, CH17-296N19.1, MAPK12, ZNF618, VAT1, TEAD2, MYH10, NXN, KCNQ2, BEX3, SHC1, PTMS, CAV2, CNTNAP3P2,
PALM, RTL8C, WASF1, CYB5R3, TSPAN5, CDK2AP1, TCF7L1, PLBD2, FGFR1, TMEM255B, RAB11FIP5, BICD1, RGS20, NT5DC2, FAM171A2, HOXC9, PHC1P1, PLOD1, LINGO1, TUBB, SLC4A11, PRAF2, SLC30A3, SDC3, PEAR1,
ANKRD13B, SAMD14, DIPK1B, CDK2AP2P2, MARK4, TSPAN18, MGAT5B, ERCC2, PCBP4, IGF2BP2, TUBB4A, GBX2, PAX2, AFAP1L1, GPRC5B, TUBB6, ABLIM3, PTPRS, MFAP2, ELK3, KLC2, CHST14, ZC3H7B, FOSL1, MTHFD1L,
ZNF512B, MSANTD3-TMEFF1, SH3GL1, COL4A5, ZNF521, P3H3, NYAP1, BCORL1, ACTR1A, SCRN1, ZDHHC8, NDRG4, CDR2L, LLGL1, KIF3C, DLG4, SLC41A1, MAP4, MTSS2, SLC12A4, SRRM3, USP13, DIRAS1, WIZ, C2CD4C,
ARHGAP23, CST6, NT5C3B, AMOTL2, EHD2, MEIS3, MAGEE1, SCARA3, CAV1, FSCN1, WASF3, APLP1, MLLT1, TSPYL4, TNFAIP1, DBNDD1, MYL6B, ISYNA1, UBTD1, AC108463.2, SPINDOC, ETNK2, CSNK1E, DUSP7, CARM1,
NAT14, SUFU, A4GALT, CIBAR1, EXTL3, ERF, FZD2, NINL, LHX5, LL0XNC01-240C2.1, CELSR1, PDP1, FOXC1, TUBG1, PRRC2A, SYT3, MSANTD3, NUAK1, CCDC188, RAC3, ZBTB12, NALF2, RTN4RL2, GABRD, AKAP12,
NRG3, ANXA5, MEGF8, TYMS, BRSK1, CCDC74A, FAM234B, SH2D5, RELN, CTC-360G5.8, BYSL, HCRTR1, CADM4, GDI1, RP11-599J14.2, IPO9, ABCC1, TTYH3, GTF2H4, RDX, RTL5, PIEZO1, CUEDC2, PHF13, BCL9L,
RPS6KA2, VIM, BDNF, CTXN1, CCDC74B, FKBP10, CILP2, PDE2A, PTGER4P2, TSPAN4, GNA12, SHISA4, PABPC4, SMARCD1, RP11-435F17.3, PKN3, GPAT2, PARD6G, PXDN, POM121C, TMEM201, TBX1, MMRN1, RP11-57B24.1, PIEZO2,
NACAD, C8orf58, PDPN, FLT4, SLC27A6, PCGF2, FBXL7, TUBG2, ZMYM3, CNTNAP1, MAGEB2, KRTAP2-5P, LDLRAD3, HBE1, RIPOR1, STOX2, M1AP, TMEM235, GLIS2, RHOJ, RAB6B, PLD2, CBX1, SMO, KLHL17,
RTL8B, BOK, USP11, VARS1, NES, THSD1, TMEM240, CFAP46, TIE1, ARVCF, MAGEA2B, MDFI, LAMB2, SULT4A1, ICAM5, MAP4K4, SPRY4, SMARCA1, N4BP3, PRRX2, FAM219A, ZNF579, CNN3, MYLK2, NUP188,
TMSB15A, ZNF629, KRTAP2-3, MSTO2P, CH17-38B12.4, CD276, RUSC2, GIT1, SRPX, ABCA4, MAP2, GNG11, B4GALNT4, RP11-101E5.7, LDB1, RAI14, MEX3A, MDC1, ITPRIP, SMARCB1, TFAP2A, KHSRP, OPN1LW, RP11-322E11.6, NPW,
CNTNAP3, RNF26, BMERB1, ARHGAP29, SETD1A, PLSCR4, TWNK, GTF3C1, HYAL2, KANK3, CHD5, WNT16, B4GALNT1, HNRNPA0, B4GALT2, INPP5E, UBAP2L, LDB2, CSAG3, TGFBR3L, PIR, KCNIP1, ANKRD6, ELFN2, BAG6
